Organism: Homo sapiens
Source: Alliance of Genome Resources disease annotations
Evidence codes: IEA electronic annotation

Associated genes (1):
- CFTR (CF transmembrane conductance regulator): implicated via orthology, IEA based on Cftr (Rno)

Further genes annotated to more specific terms (43):
ACP4, AMBN, AMELX, AMELY, AMTN, CNNM4, DLX3, ENAM, FAM20A, FAM20C, GLRA1, GLRA2, GLRA3, GLRB, GPR68, GRIN1, GRIN2A, GRIN2B, GRIN2C, GRIN2D, IDH3G, ITGB6, KLK4, LAMB3, LTBP3,
MMP20, ODAPH, PEX1, RELT, ROGDI, SACK1H, SLC10A7, SLC13A1, SLC13A2, SLC13A3, SLC13A4, SLC13A5, SLC17A6, SLC17A7, SLC17A8, SLC24A4, SP6, WDR72

Disease: dental enamel hypoplasia
An acquired or hereditary condition due to deficiency in the formation of tooth enamel (AMELOGENESIS). It is usually characterized by defective, thin, or malformed DENTAL ENAMEL. Risk factors for enamel hypoplasia include gene mutations, nutritional deficiencies, diseases, and environmental factors.
Identifier: DOID:693
Synonyms: enamel ageneses; Enamel Agenesis; Enamel Hypoplasia; Enamel Hypoplasias; Hypoplastic Enamel; molar incisor hypomineralization
Parent terms: is a teeth hard tissue disease; is a Tooth Abnormalities
Child terms with annotated genes: trichodontoosseous syndrome (1); amelogenesis imperfecta (43)
